# shell of SCH

Organism: Mus musculus
Source: Enrichr library Allen Brain Atlas
Set type: genes expressed above or below the brain average in a brain structure
Resource: http://www.brain-map.org/

Up-regulated or higher (301):
Aadac, Abca13, Abcg2, Accs, Actbl2, Adamts1, Adat2, Adh7, Adm, Adrb2, Akr1b10, Aldh1l2, Alg9, Amacr, Amhr2, Ankrd49, Ano1, Aplf, Aqp7, Arf6, Arg1, Arl6, Armcx3, Arpc1b, Art4,
Asf1a, Aspn, Atg10, Avp, Baiap2l1, Bet1, Bhlha15, Bik, Bloc1s3, Bpifa2, Brd3, Btn1a1, Btn2a2, C10ORF10, C19ORF25, C19ORF47, C2, C6ORF211, Cabyr, Carf, Cav1, Ccnb1, Ccnb3, Ccrl2, Cct6b,
Cd200r1, Cd226, Cd320, Cd5, Cd53, Cd74, Cdcp1, Cdk20, Cdt1, Cgn, Chad, Chst3, Ciao3, Clca2, Cldn22, Cldn4, Cldn6, Cldn8, Cln3, Cmtm7, Cmtm8, Cpa1, Crabp1, Crip1, Cripto,
Crtap, Scp2, Ctss, Cwc15, Cxcl13, Cpn1, Cyp8b1, D2hgdh, Dcaf17, Dcbld1, Dcxr, Dhrs7c, Crp, Dpagt1, Dpm3, Dppa4, Dusp19, Eaf2, Elf2, Elof1, Emp3, Eng, Eno4, Enox2, Ermp1,
Ern1, Exoc6, F3, Fam53a, Fbxl4, Fbxo8, Fbxw10, Fcgr2b, Fcgrt, Fezf1, Fign, Frg1, Fzd6, G3bp1, Gabrp, Gba1, Gbp4, Gcgr, Gin1, Gmds, Gnat2, Gnmt, Gpatch2, Gpr33, Grap2,
Gsta3, Gtf2a2, Guf1, Gys2, Haus4, Hfm1, Hhat, Hlcs, Hnf4a, Hsd17b2, Hsd3b2, Htr3b, Iapp, Icam4, Icos, Ifit1bl2, Ifitm3, Ifrd2, Igf2, Il4, Immp2l, Insl5, Ints9, Irf6, Jag1,
Jarid2, Kcnj16, KIAA0355, Kiss1r, Krt14, Lad1, Lair1, Lap3, Lck, Lenep, Lgals2, Lgals4, Lmbr1l, Lmo1, LOC81691, Lrrc42, Lsm2, Luc7l, Ly86, Lypd3, Macrod1, Magt1, Matn1, Mcm4, Med31,
Mfng, Mmp9, Mgat1, Mogat2, Mpg, Pip, Mtmr10, Muc13, Myl12b, Myl6b, Mylk, N4bp2l1, Nadsyn1, Nat1, Nek5, Nemp1, Nenf, Nfil3, Nphp1, Nsmce1, Nupr1, Or10v1, Or1q1, Or56a4, Oxt,
Pafah2, Pah, Pard6g, Parp9, Pcdhb2, Pcsk1, Pdia2, Peli2, Pgap1, Pigf, Ggt1, Pglyrp1, Pik3c2a, Plek2, Plpp2, Plscr1, Pmch, Pnpla2, Polr2c, Prkab1, Prkd3, Qpct, Rab7b, Ralgps2, Rbbp6,
Rbl1, Rbmx2, Rcbtb2, Reep6, Rgs1, Rhebl1, Rnase4, Rpap2, Rtkn2, Rwdd2b, Sardh, Sass6, Scara5, Sdc4, Sectm1b, Serp1, Serpinb13, Wbp4, Sft2d2, Sh3tc2, Slamf9, Slc13a1, Slc15a2, Slc16a10, Slc22a12,
SLC22A24, Slc24a1, Slc25a32, Slc25a43, Slc44a4, Slc4a1, Slc5a11, Slc5a2, Slc6a18, Smpd2, Smurf1, Spata9, Stab1, Stambpl1, Styxl1, Tap1, Tasp1, Tcerg1l, Tes, Tgfb1i1, Tlcd4, Tlr6, Tmc6, Tmem100, Tmem125,
Tmem176a, Tmem219, Tmem38b, Tmub1, Tnfrsf17, Trh, Trib3, Trim50, Ttll3, Ube2t, Ucp2, Ufsp1, Uhrf1, Ung, Upp2, Vash2, Vmo1, Vwa1, Wee2, Zbp1, Zcrb1, ZNF226, ZNF416, Zscan10, Zscan12,
Zxdc

Down-regulated or lower (300):
Nup98, Usp33, Akr1e1, Myh9, Zfp3, Thoc5, Aknad1, Tbl1x, Kcnc1, Ccdc92, Impa1, Auh, Ola1, Ttc21b, Rhot1, Megf9, Clint1, Usp36, Depdc5, Dgkq, Kctd3, Slc24a2, Tyw2, Gfod1, Snph,
Pdhx, Dusp4, Cspp1, Irgq, Atp6ap2, Dars1, Ruvbl1, Rcl1, Laptm4b, Gpatch8, Dctn3, Grsf1, Ralgapb, Adrm1, Exoc4, Scn8a, Stox2, H1f0, Ankrd52, Hdac5, Tbc1d7, Krt222, Cox6a1, Fastkd1, KIAA1377,
Slc25a36, Tmem127, Sucla2, Cct3, Pcgf3, Napg, Dld, Tm4sf20, Utp3, Stx7, Abcg1, Ndufc1, Rhobtb2, Vps25, Suclg1, Khsrp, Rnf6, Eif4e2, Atg12, Grik4, Tet2, Pdcd6, Skic8, Pink1, Gas2l1,
Tmem150c, Osgepl1, Lin52, Hipk3, Rad52, Nsd3, Vps13b, Arhgef3, Rrm1, Cdk16, Kif3c, Prkdc, Ndufs8, Ppp1r2, Zbtb7a, Drc7, Psmc2, Pik3cb, Crkl, Mrps25, Brd7, Sri, Rb1, ATP5J2-PTCD1, B3galt1,
Pgk1, Grb14, Frmpd4, Snn, Sox5, Aard, Pik3c3, Srpk2, Zfp2, Ebag9, Ivd, Ksr1, Tspyl5, Ctdp1, Jrkl, Wdtc1, Trim8, Ttc19, Nav1, Zranb1, Rbfox2, Clcn1, C4ORF46, Pomp, Mrpl17,
Ncbp2, Tpi1, Dido1, Ddit3, Hspa9, fh, Bltp3b, Col27a1, C3ORF17, Cds1, Serac1, Col5a3, Hnrnpul2, Trub1, Myo9b, Sgpl1, Map2k7, Ucp1, Jmjd1c, Cog6, Ints11, C11ORF87, Cd72, Mthfsd, Maea,
Nudt14, Rmnd5a, Gspt1, Shroom2, Rab11fip5, Rabep1, Wasf1, Tmem25, Ing3, Pik3ca, Rnf103, Snrnp200, Fbxl17, Tbcd, Ntaq1, Synj2bp, Mrpl13, Mark1, Churc1, Mfsd12, Mgat3, Tesk1, Sgo2a, Igf2r, Pfn1,
Wsb2, Dvl3, Kdm2a, Rab12, Dync1li2, Pank4, Htatsf1, Impg2, Slc7a8, Lrrc59, Pmpca, Usp7, Ccdc97, Nipsnap2, Coro2b, Srm, Smad1, Pip4p2, C9ORF3, Mapk8, Ccar1, Gpcpd1, Kif5c, D5Ertd579e, Atg16l1,
Hexim2, Faah, BOD1L1, Larp4, Bin3, Zkscan6, Tgif2lx1, Cops3, Zfp142, Yif1a, Lrrfip1, Hsd17b7, Leprotl1, Atp5f1a, Nus1, Cdc16, Asb13, Hspbp1, Rad18, Psme4, Dcaf8, Smg1, Commd4, Prdm10, Trio,
Cibar1, Atp5f1c, Wiz, Cd34, Dnmbp, Mix23, Ascc1, Zfp462, Mgat5b, Acadm, Ddx47, Psme3, Vax2, Gucy1a2, Pigo, Rer1, Zfp652, Acat2, Stk11, Stxbp5l, Fyttd1, Itch, Sowahb, Cttn, C1ORF43,
Acp1, Mtmr7, Fsip2, Rack1, Slc39a9, Dpy19l3, Ccndbp1, Taf11, Apoo, Inpp4a, Nfe2l1, Sh3gl1, Ehmt1, Rad23b, Psmc1, Pdap1, Sik3, Ypel4, Vps52, Fmo4, Katnal2, Lrpprc, Nckipsd, Fibcd1, Pias3,
C3ORF67, Dstn, Clpp, Septin10, Spen, Elp1, Slc35b4, Dnaja2, Ogdh, Dhx36, Katnb1, Pak1ip1, Clasp1, Atl3, Gabpa, Dcaf11, Appl1, Zbtb4, Brd9, Wwox, Septin3, Helz, Pcm1, Nop58, Upf3a
